Transcription factor: ZNF506 (zinc finger protein 506)
Species: Homo sapiens
Database: ChEA3 tissue library, endocrine glands
Content: genes co-expressed with the factor in samples of this tissue

Co-expressed genes (300):
HNRNPA1P54 IGHVII-30-43 SPN GABPB2 ZNF419 ZNF793 ZNF3 RP11-146D12.6 RP11-327I22.3 C2CD3 CCDC125 MPV17L AC006499.1 ZNF382 RPS26P31 C5orf63 OR6V1 CYP4F8 RP11-438N5.4 PCNPP4 AL354828.2 RPS6KA5 CDKL5 KLRD1 RP11-108M11.3
AC023449.2 AC006499.4 RP1-267D11.1 PAN3 CEP76 CTD-2522B17.8 MPLKIP ZNF37BP AC128677.3 RP11-457I16.4 FABP5P15 ZNF347 MTCO2P29 DNAJC19P4 AC068287.1 RP11-247I13.6 AC006499.3 RP11-500K19.2 KB-1907C4.2 XPNPEP3 RP11-11N6.1 GTF2IRD2 OR1L4 CYP4A44P MTATP6P7
PRPS1P1 RP11-731D1.3 GS1-164F24.1 RP11-349F21.1 METTL2A RP11-31H5.1 UBE2FP2 COX6B1P6 ATP6V0E1P3 OR6X1 CICP10 RP11-179D22.1 MTND1P24 KRTAP12-3 RP11-1396O13.14 CTC-523E23.9 MED28P6 RNF152 MTCO1P21 PARP15 ELOCP22 RPL7AP61 RP11-463C14.1 AC137527.2 RP11-1252D15.1
MTND5P20 OR10S1 RP11-752P2.1 ZNF268 CTC-422A18.1 AL355480.4 RP11-321E8.8 KRTAP12-4 COX6CP12 RP1-107N3.2 PSMD10P3 MMACHC RPS15AP34 CTC-260E6.7 RP11-410C4.2 RP11-478B11.2 RP11-986E7.2 NDUFB9P3 TRMT112P2 RP11-51E20.1 RP11-335L23.2 OR2BH1P RP11-517A5.6 RP11-535E8.2 ZNF665
ECM1P1 ISCA1P2 ZNF877P AC006499.2 MEMO1P3 RP11-393I23.3 ERHP2 AC073476.1 AC016909.2 RP11-187E13.3 HMGN1P33 RP11-565H13.3 CYP4A27P ARL2BPP3 TMSB10P1 RP11-1008M1.1 RP11-161N3.3 KRTAP10-2 RP4-669B10.6 RP11-76N22.1 ZC3H8 CTD-2342N23.2 VWA8P1 FMO11P KRTAP10-9
PRR20C NDUFB2P1 RPL17P40 SLC27A5 BNIP3P20 CRIPTOP4 ALOX12P2 OR9P1P RP5-892G5.2 ZNF850 VN2R1P RPL12P36 FAM76A OR1E3 RP11-476B13.2 RP5-1024G6.9 PDCL2P1 SMIM12P1 GTF3AP6 RP11-417B4.3 RP6-60B16.1 OR2T35 RP11-91J3.1 FKBP4P7 ANKS1B
CTD-2014N11.3 AC004022.7 UBL5P4 RP11-496B10.1 NMTRQ-TTG12-1 SETP15 RP11-317M22.1 AC063979.1 RP1-164L12.1 OR1L1 RP11-312P21.2 WBP1LP10 LRRK1 RBPJP7 AC011998.2 RP11-507D14.4 MTCO2P33 CTD-2028E8.1 AC117490.2 RP11-592H6.3 RP11-456J20.2 RP11-395N6.4 CTC-461H2.2 BECN1P2 MTCO2P21
MTND6P16 AC110620.1 RP1-72E17.2 RP11-618I10.2 USP9YP13 PRR20A PRR20B PRR20D PRR20E AC002127.2 RP11-428G5.4 RP11-356M17.1 BECN2 DEFB108E FTH1P14 CYP2C58P HSPE1P28 FABP5P5 RP11-571E6.4 MTATP6P14 SLC66A2P1 SCGB1C2 RAB28P4 RP11-1081K18.1 ERCC4
RP4-569D19.5 RP11-632K21.7 NEUROD1 RP11-754I20.1 RPS29P12 RP11-1217F2.18 NRBF2P1 RP11-188P8.3 RP11-500M10.1 RP11-175G14.2 AC062022.1 RPL21P108 MTND4P8 OR4C13 SNRPGP11 RP5-998N21.3 OR52E3P SFTPA3P AC005178.1 YPEL5P1 RP1-302D9.5 IL9RP2 MRPS21P7 RP11-295P22.4 NCSTNP1
RP11-492M19.3 ALDH7A1P4 OR3A5P ELOBP3 RP11-130N24.2 PRR21 NANOGP3 IFNA6 RP11-113D19.9 RP11-153I24.5 OR10D5P TRAJ47 KLF3P2 CTD-2151A2.2 AC069157.1 DNAJC19P7 RP11-19H6.1 CTD-2272D18.2 RP11-313C15.2 TRGV11 OR2A41P IL6RP1 FAM27E4 RP11-787P24.2 OR11I1P
OR2T3 TYRL PPM1K MTATP6P22 TRAJ51 AC000111.4 RP11-692E14.1 NOTCH2P1 OR51D1 OR7G2 TRAJ52 RP11-554L12.2 RP11-475D10.5 OR51A4 RP11-369K17.2 OR4Q2 OR4K16P MTND1P33 LLPHP1 RP11-55C6.1 MRPL57P6 CTD-2324A24.2 POM121L13P PAICSP7 OR2F2
RP11-118H4.3 RP13-213K19.1 CTC-311G1.2 RP11-93B21.1 MTCO3P23 OR5D16 SLC20A1P2 TRAJ56 TRIM64C RP11-124D2.1 SSU72L3 OR51F2 RP11-325M4.2 RP11-225B17.1 GNG10P1 RP11-678B3.1 RPL30P6 SLC24A2 AC010967.1 AGGF1P7 RP11-47G4.1 OR7E97P CH507-254M2.5 RP5-1046G13.2 SPTLC1P2
